Organism: Homo sapiens
Source: Enrichr library BioPlanet 2019
Set type: genes taking part in a curated pathway
Resource: https://tripod.nih.gov/bioplanet/

Genes (20):
ATF2, CHUK, IFNG, IKBKB, IL2, IL4, JUN, MAP2K3, MAP2K6, MAP3K1, MAP3K5, MAP4K5, MAPK14, MAPK8, NFKB1, NFKBIA, RELA, TNFRSF9, TNFSF9, TRAF2

Gene list: 4-1BB-dependent immune response
